regulation of receptor recycling (GO:0001919)
Mus musculus, miEAA, GO Annotations indirect mature

microRNAs (28):
mmu-miR-30e-5p, mmu-miR-136-5p, mmu-miR-466k, mmu-miR-324-3p, mmu-miR-24-3p, mmu-let-7b-5p, mmu-miR-425-5p, mmu-miR-466n-5p, mmu-miR-758-3p, mmu-miR-466l-5p, mmu-miR-223-3p, mmu-miR-1958, mmu-miR-7b-5p, mmu-miR-26a-5p, mmu-miR-592-5p, mmu-miR-669n, mmu-miR-5134-5p, mmu-miR-541-5p, mmu-miR-574-5p, mmu-miR-340-5p, mmu-miR-3069-5p, mmu-miR-9-5p, mmu-miR-466i-5p, mmu-miR-466d-5p, mmu-miR-132-3p,
mmu-miR-181a-5p, mmu-miR-1264-3p, mmu-miR-149-5p
